# abnormal dorsal fin morphology

Organism: Xenopus laevis
Source: Xenbase phenotype annotations

Any unspecified morphological anomaly of the dorsal fin, such as, for example, abnormal shape or colour.

Genes whose perturbation gives this phenotype (1):
- sia1.L (siamois homeodomain 1 L homeolog): morpholino injection PMID:21295564

Identifier: XPO:0102322
Synonyms: abnormal morphology of dorsal fin
